Organism: Homo sapiens
Source: Enrichr library CCLE Proteomics 2020
Set type: proteins with high abundance in a cell line or tissue by mass spectrometry
Resource: https://portals.broadinstitute.org/ccle

Genes (771):
AAMDC, AARSD1, ABAT, ABCB1, ABCB4, ABRAXAS2, ACBD7, ACP1, ADAMTS15, ADAMTS3, ADAMTSL4, ADAT2, ADCY10, AFTPH, AGGF1, AK1, AK5, ALDH9A1, ALX1, AMDHD1, AMER1, AMMECR1L, ANKMY2, ANKRD10, ANP32E,
AP1S2, APEX1, ARG2, ARGLU1, ARHGAP18, ARHGEF26, ARHGEF7, ARL15, ARL2BP, ARL6IP4, ARMCX3, ARNT2, ASB6, ASPSCR1, ATG3, ATP11C, ATXN2L, AUTS2, AXIN2, BABAM2, BACH2, BBS2, BCKDHA, BCL2L2, BCL9,
BDH2, BLOC1S1, BLOC1S3, BLOC1S4, BLOC1S6, BORA, BRAP, BRCC3, BRF2, BRWD3, BTF3, BTN3A2, C12orf43, C14orf93, C22orf39, C2CD5, C4BPA, C4orf33, C5orf24, C9orf85, CAD, CADM1, CAMK1, CAMKK2, CAMKMT,
CAPN15, CAPN7, CASP2, CASP7, CCDC102B, CCDC117, CCDC174, CCDC43, CCDC50, CCDC57, CCDC60, CCDC66, CCDC80, CCDC86, CCNE1, CD36, CDAN1, CDC42EP1, CDC50A, CDIN1, CDNF, CDO1, CDV3, CDX2, CEP112,
CEP57L1, CEP78, CEP83, CES3, CFAP20, CFAP36, CFAP418, CFDP1, CHAMP1, CHD1L, CHST12, CIAO3, CIAPIN1, CILP2, CKAP2, CLASRP, CLN5, CLSTN3, CLYBL, CMTM4, CNOT6, CNOT6L, COG3, COL26A1, COLEC11,
COLEC12, COMP, CPAP, CPVL, CRACD, CRACR2A, CRAMP1, CROCC, CRTC1, CRTC3, CSTF2, CTCF, CTH, CTIF, CTNNBIP1, CTNND2, CTPS2, CXXC4, DACH1, DACH2, DAP, DARS1, DBR1, DCAF11, DCAF16,
DCLK2, DCLK3, DCP1A, DCP2, DCTN5, DCTPP1, DCUN1D2, DDAH1, DDI2, DDX1, DEAF1, DENND1A, DENR, DEPDC1B, DFFA, DIAPH2, DIS3, DNAJC12, DNHD1, DOCK11, DOCK9, DONSON, DPYSL2, DPYSL5, DTD1,
DUSP12, DUSP19, DUSP9, DYNLL2, E2F1, E4F1, EDC3, EDF1, EEF2KMT, EEFSEC, EFCAB14, EFL1, EFNB3, EIF1AX, EIF2B1, EIF2B3, EIF2B4, EIF2B5, EIF4B, EIF4EBP1, EIF4ENIF1, EIF6, ELAVL4, ELK1, EML4,
ENGASE, ENOPH1, ENOX1, ENSA, EPB41, EPHX2, EPOP, ERG, ERN1, ESD, ESPNL, ETAA1, ETNK1, EVI5, EWSR1, FAM133A, FAM133B, FAM161A, FAM168A, FAM171A2, FAM204A, FARSA, FBXL19, FBXO17, FBXO45,
FBXO46, FERMT1, FHIT, FIP1L1, FIZ1, FKBP11, FKBP1A, FKBP4, FLJ22184, FLYWCH2, FMC1, FOXG1, FOXJ2, FOXJ3, FOXO3, FOXP1, FRAS1, FREM2, FSD1L, FTO, FUBP1, FXN, GAB1, GANC, GAP43,
GEMIN5, GFOD2, GKAP1, GLI2, GLI4, GLOD4, GMFB, GMPS, GOLPH3L, GORASP2, GPALPP1, GPATCH11, GPATCH2L, GPATCH8, GPC4, GPM6B, GPN3, GPRASP2, GPSM1, GPX3, GRIPAP1, GRWD1, GSPT1, GSPT2, GSS,
GSTCD, GSTM2, GTF3A, GTPBP1, GYG1, GYG2, HBD, HBE1, HBG2, HDAC6, HDAC8, HDDC2, HDHD2, HDHD5, HDIP1, HECTD4, HELZ, HHIP, HINT1, HIRIP3, HMBOX1, HMCES, HMGB1, HMGN5, HNRNPK,
HOXA13, HOXB13, HOXB9, HOXC12, HOXD13, HOXD8, HS1BP3, HSCB, HSD17B10, HUWE1, IAH1, IFT54, IFT80, IFT88, IGBP1, IKZF5, ING1, INPP4A, INVS, IPO5, IQCB1, IRAK4, IRS2, IRX5, ITPA,
JADE3, JPT2, JRK, KATNB1, KBTBD6, KBTBD7, KCTD12, KCTD8, KDM5C, KHDC4, KIAA1191, KICS2, KIF5C, KLF3, KLHL42, KLK7, KNDC1, KPTN, L3MBTL3, LCMT2, LDHB, LDHD, LEF1, LGALSL, LIMS1,
LIN7C, LIX1L, LPIN1, LRATD1, LRATD2, LRRC31, LRRC40, LSM12, LTA4H, LUC7L, LUC7L2, LUC7L3, LYSMD1, LYZ, LZTFL1, MAF, MAP2K6, MAP7D2, MASP2, MBD6, MCL1, MCPH1, MCTS1, MDH1, MECP2,
METTL1, METTL26, METTL2A, METTL5, MEX3A, MEX3C, MGAM, MIF, MINDY1, MIPOL1, MIX23, MKRN3, MOB2, MOCS2, MPP1, MPP2, MPPED2, MPST, MRI1, MSANTD4, MSH2, MSH6, MSI1, MSI2, MSTO1,
MTERF2, MTFP1, MTURN, MUC17, MYC, MYCBP2, MYO3A, MYT1, MZT2A, N4BP2, N4BP2L2, NAE1, NANP, NANS, NATD1, NAXE, NCOA1, NCOA6, NDRG2, NECAP1, NEDD8-MDP1, NELFA, NEO1, NFATC3, NFYC,
NHLRC2, NHS, NKAP, NOPCHAP1, NOTUM, NRF1, NRP2, NSFL1C, NSUN7, NTAN1, NTAQ1, NTHL1, NTPCR, NUBP1, NUDT11, NUDT15, NUTF2, OGN, ONECUT2, OPLAH, OTUD7A, OTUD7B, OXR1, PA2G4, PABIR1,
PABIR2, PACSIN2, PAICS, PAN2, PAQR3, PARVB, PBX1, PCBP1, PCDH19, PCGF1, PCNP, PCNX1, PCOLCE2, PDCD7, PDXP, PEBP1, PELI1, PFAS, PFKM, PGK1, PGM2, PGM3, PGM5, PHF6, PHGDH,
PHPT1, PIAS2, PIN4, PIP5K1C, PITPNB, PITX2, PJA1, PKNOX1, PKP4, PLAGL2, PLCB1, PLCB4, PLEKHG4, PLEKHM3, PMF1, PNPO, POGK, POLR1G, POLR2M, POLR3F, POLR3GL, POLR3H, PPA1, PPAT, PPM1B,
PPM1L, PPP1R2, PPP2R2A, PPP2R3B, PPP3R1, PPP4R3B, PRDX4, PRDX5, PRKAA2, PRKD3, PRKG1, PRMT5, PRMT7, PROSER1, PRPF4, PRRC1, PRRX1, PRSS56, PSAT1, PSMB6, PSMD10, PSMD9, PSME3IP1, PSMF1, PTBP2,
PTMS, PTPDC1, PTPN11, PTRHD1, PUM2, PYCR1, PYGO1, PYURF, QRICH1, R3HDM1, RAB28, RAB39B, RABEPK, RABL3, RAC3, RAD23B, RAD51B, RAD54L2, RADX, RANBP1, RAP2A, RB1, RBAK, RBM12, RBM18,
RBM20, RBM33, RCHY1, REXO2, RFXAP, RGMB, RHOB, RIDA, RNASEH2A, RNASEH2B, RNASEH2C, RNF10, RNF113A, RNF114, RNF115, RNF138, RNF166, RNF4, RNF41, RNPS1, ROBO1, RPAP1, RPGRIP1L, RPIA, RPP14,
RPRD2, RPUSD1, RPUSD2, RSRC1, RWDD3, SACS, SALL2, SCLY, SCML2, SCRN2, SCRN3, SDK1, SEC31A, SECISBP2, SELENBP1, SELENOF, SELP, SEMA3D, SENP8, SEPTIN3, SERAC1, SERGEF, SERPIND1, SFT2D3, SIAH1,
SIRAL2, SLBP, SLC1A1, SLC39A8, SLC7A6OS, SLFN13, SMAD2, SMAD4, SMAD9, SMARCE1, SMUG1, SMYD3, SMYD5, SNAP25, SNED1, SNRNP27, SOS1, SOX12, SOX5, SOX6, SPIN2B, SPIN3, SPX, SRSF11, SRSF2,
SRSF5, SRSF8, STK33, STK38L, STRBP, STX1A, STXBP1, SUCLA2, SUCLG1, SUFU, SUGT1, SULT1B1, SULT1C4, TAB1, TAB3, TARS2, TBC1D1, TBC1D4, TBCCD1, TBL1X, TBX1, TCEA3, TCF4, TCHP, TDRD3,
TEAD4, TENM4, TESK2, TEX11, TFAP4, TFCP2, TFDP1, TGFBRAP1, THOP1, THUMPD1, THUMPD2, TIGD1, TLK2, TMEM263, TMOD2, TMX4, TOP3B, TP53, TPI1, TPT1, TRAFD1, TRAK2, TRIAP1, TRIM28, TRIM9,
TRMT44, TRNAU1AP, TSC22D1, TSPOAP1, TSR2, TSSC4, TTC28, TTLL12, TUBE1, TXNRD3, UBA1, UBAC1, UBE2I, UBE2O, UBFD1, UBP1, UBQLN2, UBQLN3, UBQLN4, UBXN2B, UBXN7, UCHL3, UFM1, UGGT1, UGP2,
UNC119B, UNC13A, UNK, UNKL, UPF3A, UPRT, UQCC1, UQCR10, UROS, USP13, USP30, USP5, USP7, UTP14A, VBP1, VDR, VEZF1, VGLL4, VPS36, WASH6P, WBP4, WDCP, WDR54, WDR77, WIPF3,
WNT11, XPA, XPO4, XPOT, ZBED3, ZBED8, ZBTB12, ZBTB32, ZC3H6, ZCCHC14, ZCCHC3, ZFP1, ZFTA, ZKSCAN3, ZNF16, ZNF184, ZNF195, ZNF205, ZNF207, ZNF219, ZNF227, ZNF250, ZNF268, ZNF317, ZNF319,
ZNF337, ZNF384, ZNF503, ZNF512, ZNF566, ZNF608, ZNF609, ZNF623, ZNF629, ZNF646, ZNF652, ZNF672, ZNF696, ZNF703, ZNF740, ZNF768, ZNF771, ZNF8, ZRANB2, ZSCAN26, ZUP1

Set: COLO320 LARGE INTESTINE TenPx14
